Biliary tract obstruction
Homo sapiens, Human Phenotype Ontology gene annotations

Obstruction affecting the biliary tree.

Identifier: HP:0005230
Parent terms: is a Abnormal biliary tract morphology

Genes with this phenotype in their diseases (4):
- ABCB4 (ATP binding cassette subfamily B member 4): Low phospholipid-associated cholelithiasis (ORPHA:69663, occasional)
- APC (APC regulator of Wnt signaling pathway): Familial adenomatous polyposis (ORPHA:733, very rare)
- GBA1 (glucosylceramidase beta 1): Gaucher disease type 1 (ORPHA:77259, occasional)
- SCARB2 (scavenger receptor class B member 2): Gaucher disease type 1 (ORPHA:77259, occasional)
